ecdysis, collagen and cuticulin-based cuticle
Caenorhabditis elegans, Gene Ontology annotations

The shedding of the old collagen and cuticulin-based cuticle fragments during the molting cycle. Examples of this process are found in invertebrates.

Identifier: GO:0042395
Parent terms: is a molting cycle process; part of molting cycle, collagen and cuticulin-based cuticle
Aspect: biological process
Evidence codes: IEA electronic annotation; IGI genetic interaction; IMP mutant phenotype

Genes annotated directly (15):
- acn-1 (Inactive angiotensin-converting enzyme-related protein): involved in, IMP (happens during WBls:0000023) PMID:14559923
- apl-1 (Amyloid-beta-like protein): involved in, IMP PMID:17267616
- cpz-1 (Cathepsin Z-1): involved in, IMP PMID:14630920; IEA
- grh-1 (GRHL1/CP2 C-terminal domain-containing protein;Grainyhead-like protein 1 homolog;Grh/CP2 DB domain-containing protein): involved in, IMP PMID:36688410
- gsr-1 (Glutathione reductase, mitochondrial): involved in, IGI with trxr-1 PMID:21199936
- imp-2 (Intramembrane protease 2): involved in, IMP PMID:15469912
- lrp-1 (Low-density lipoprotein receptor-related protein): involved in, IMP PMID:15469912; IMP PMID:9876188
- mlt-2 (ANK_REP_REGION domain-containing protein): involved in, IMP PMID:27799278
- mlt-3 (SAM domain-containing protein): involved in, IMP PMID:27799278
- mlt-4 (ANK_REP_REGION domain-containing protein): involved in, IMP PMID:27799278
- myrf-1 (Myelin regulatory factor homolog 1, N-terminal): involved in, IMP PMID:21989027
- nas-37 (Zinc metalloproteinase nas-37): involved in, IMP PMID:15539494
- trxr-1 (Thioredoxin reductase 1;thioredoxin-disulfide reductase): involved in, IGI with gsr-1 PMID:21199936
- vps-34 (Phosphatidylinositol 3-kinase catalytic subunit type 3): involved in, IMP PMID:11927551
- zmp-2 (Matrix metalloproteinase-B): involved in, IMP PMID:20600277
